MP_ABNORMAL_KINDLING_RESPONSE
Mus musculus, MSigDB 2026.2.Mm, Mammalian Phenotype Ontology

any anomaly in the long-lasting epileptogenic changes normally induced by daily sub threshold electrical brain stimulation, often used as an induced model for epilepsy

Exact source: MP:0001499

Members (15):
- Atp1a3 (ATPase, Na+/K+ transporting, alpha 3 polypeptide)
- Crem (cAMP responsive element modulator)
- Apoe (apolipoprotein E)
- Gfra2 (glial cell line derived neurotrophic factor family receptor alpha 2)
- Fgf13 (fibroblast growth factor 13)
- Slc1a3 (solute carrier family 1 (glial high affinity glutamate transporter), member 3)
- Tmem151b (transmembrane protein 151B)
- Slc32a1 (solute carrier family 32 (GABA vesicular transporter), member 1)
- Gnao1 (guanine nucleotide binding protein, alpha O)
- St3gal4 (ST3 beta-galactoside alpha-2,3-sialyltransferase 4)
- Dnm1 (dynamin 1)
- Ap3m2 (adaptor-related protein complex 3, mu 2 subunit)
- Grin2a (glutamate receptor, ionotropic, NMDA2A (epsilon 1))
- Scn9a (sodium channel, voltage-gated, type IX, alpha)
- Szt2 (SZT2 subunit of KICSTOR complex)
